Organism: Homo sapiens
Source: Harmonizome dataset HMDB Metabolites of Enzymes
Set type: metabolite
Association: protein-metabolite associations by manual literature curation
Measurement: association by literature curation

Genes (34):
PNLIPRP1 CD36 LIPA CPT2 PLB1 LIPC DGAT1 P4HB PNLIPRP2 MOGAT2 SLC27A1 CETP MOGAT1 MOGAT3 DGAT2 LIPE PNPLA4 APOC3 LPL LIPG CES1 APOA1 APOE APOA4 CEL
MGLL PNLIP APOA5 APOB PNPLA3 MTTP CPT1A CPT1B LIPF

Gene list: TG(24:0/20:2n6/18:2(9Z,12Z))
Link: http://www.hmdb.ca/metabolites/HMDB47422
